PMC6407036 F4
Homo sapiens, Enrichr library PFOCR Pathways 2023

Study: PMC6407036
Set type: genes read from a pathway figure of a published paper
Resource: https://pfocr.wikipathways.org/

Genes (13):
APC ATM BCL2 CA6 CAR6 KRAS MMP16 PTEN SHC4 SOX4 TP63 TRP63 ZEB2
